Organism: Homo sapiens
Source: DisGeNET, curated associations
Class: Disease or Syndrome

Associated genes (10):
- PPT1 (palmitoyl-protein thioesterase 1): score 0.60; CTD; 3 papers
- PARP1 (poly(ADP-ribose) polymerase 1): score 0.30; CTD; 1 papers
- GFAP (glial fibrillary acidic protein): score 0.30; CTD; 1 papers
- RPS6KB1 (ribosomal protein S6 kinase B1): score 0.30; CTD; 1 papers
- SYP (synaptophysin): score 0.30; CTD; 1 papers
- TFAM (transcription factor A, mitochondrial): score 0.30; CTD; 1 papers
- PPARGC1A (PPARG coactivator 1 alpha): score 0.30; CTD; 1 papers
- SIRT1 (sirtuin 1): score 0.30; CTD; 1 papers
- FIS1 (fission, mitochondrial 1): score 0.30; CTD; 1 papers
- MFN1 (mitofusin 1): score 0.30; CTD; 1 papers

Disease: Ceroid lipofuscinosis, neuronal 1, infantile
UMLS: C2931673
